Organism: Homo sapiens
Source: miEAA, NPInter mature

microRNAs (8):
hsa-miR-29a-3p, hsa-miR-29b-2-5p, hsa-miR-29c-3p, hsa-miR-324-3p, hsa-miR-330-3p, hsa-miR-331-3p, hsa-miR-615-3p, hsa-miR-6835-3p

microRNA set: DEF8
